GO0019815 b cell receptor complex
Homo sapiens, miEAA, miRWalk GO mature

microRNAs (4):
- hsa-miR-331-3p
- hsa-miR-335-5p
- hsa-miR-615-3p
- hsa-miR-99b-3p
